hsa-miR-3662
Homo sapiens, Harmonizome dataset TargetScan Predicted Conserved microRNA Targets

Link: http://www.targetscan.org/cgi-bin/targetscan/vert_70/targetscan.cgi?mirg=hsa-miR-3662
Set type: microRNA
Association: target gene-microRNA associations predicted using conserved miRNA seed sequences
Measurement: association by computational motif search

Genes (1340):
CHMP1B, FUBP3, MOB4, NID1, GRIN3A, HSPE1-MOB4, PTAR1, ADNP, JMJD6, TMEM182, F2R, PEAK1, GSK3B, RIOK3, RP2, WNT5A, ADAMTS18, NPR3, TENM1, ATP8B2, MKX, FBLN2, WASF1, IRAK3, CXXC4,
EFNA5, TMEM144, HNF4G, PRRG1, TLR8, ERRFI1, TCF20, PABPC5, GTF2E1, INTS6L, ANO6, TNFRSF11B, MEIS2, NSD2, LRP2BP, SFRP1, IL1A, CAMTA1, HEG1, KLHL4, EBF3, CDH8, DCAF12, NRG2, PDE8A,
ZFX, SGCE, NRXN1, HIPK1, COPG2, OXCT1, SHISA2, TCAF1, APLN, DHX57, EMSY, LHFPL6, CEP68, FRAS1, TFEC, OPN3, KY, CPEB3, DCC, PABPN1L, DSE, SH2D4B, NAA25, HDAC1, HDAC2,
ARHGAP20, REV3L, MSTN, USP30, SLC8A1, ZPLD1, KCNK13, SPIN1, CAB39L, ABCA1, ZFAND6, SLC39A10, NOVA1, ERC1, B3GALNT2, ADAMTSL1, GRIA2, GDNF, WTIP, CRTC3, SRSF1, SOX21, ARID4A, GSR, RMND5A,
RSBN1L, TIA1, CPEB4, CDC42EP3, OTP, NFYC, YBX1, CTSV, TTC13, RICTOR, NBN, MAPK6, PRKD3, ARHGAP42, RBFOX1, DMAC2L, SNRNP40, FGF12, PTPN9, SYS1, WDR20, CBL, SURF4, GRIN2A, ACAT1,
GNG10, DNAJC25-GNG10, ANKRD12, OSGIN2, PPARGC1B, NETO1, TUT7, KHDRBS3, CFHR2, CLTC, BAZ2B, CNOT3, SEPTIN10, PRRC1, IGF2R, PIMREG, PCSK2, ADCY7, RAB39B, CREB5, FAM161B, NPL, TSHZ1, ADK, MYT1L,
RAB4A, CDC6, PHKA1, PLEKHA5, PDE1A, RBM48, THSD7A, FAM133B, MKLN1, SF3B1, OXSR1, KANSL1L, ZFP14, RANBP3L, HSD17B4, TRAPPC10, TRAPPC13, RNF111, SPTBN1, LIN28A, DLG5, PPEF2, SCLT1, SLIT1, TET2,
TPR, TMEM14EP, ZGRF1, BAAT, OTUD6B, DCUN1D3, ZFY, CPNE3, ENPEP, RCOR1, TAOK1, DDX46, TMEM229A, GSPT2, LRP1B, CUL1, CCDC122, USP44, CLDN10, GPHRB, PDE7A, KBTBD7, UBE2J2, CLDND1, HOOK3,
SPATS2L, MSANTD2, FBXL16, CYRIB, MYEF2, HP1BP3, PNISR, DUSP14, SMARCAD1, MIER3, SRSF2, SRF, AKAP8, GRXCR1, TENT2, LRP12, ZIC4, SAMD12, LGSN, BCL6, CAB39, NRP1, MAP3K20, SPTY2D1, HERC4,
ZNF624, KCNMA1, KDM7A, CLIC5, RAP1A, HTR2C, RORA, TMPO, PSMA1, UBR5, ANXA4, GCN1, BOD1L1, MED1, MAP3K2, ABI3BP, MCC, PARP16, SENP5, ARHGEF12, PLEKHG7, ARK2N, ST13, MPRIP, LYRM7,
GLI3, RAI14, ARLN, TBC1D32, SLC7A14, TBX2, ANKLE2, PLOD2, NONO, MAP4K5, TRAF3, FLT1, C8orf44-SGK3, PHYHIPL, BACH2, SGK3, RBM7, CDC40, PAX6, RYBP, LYST, PAK4, FYB2, ID4, ORC4,
STYX, AMOT, ZNF608, GRID1, YIPF5, FAM13B, C16orf46, INTS10, CAPZA2, CDH11, CREM, C4orf33, BICRAL, GTF2A2, KIF1B, INTS6, AGFG1, RPS6KA2, CEP97, PGAP1, DTL, LURAP1, RRAGD, ZSWIM4, OVOL2,
SEPTIN11, KDR, SEPHS1, PCNX1, CAGE1, TMEM65, FAM120A, MGAT3, PLEKHH2, ZNF554, ATF5, BORCS7, ZIC3, CAPRIN1, TOX, GPR88, SYT11, NDN, SPCS3, PLEKHA2, SLC35F5, HK2, GDAP2, LIN7C, MBTD1,
GRB10, TSKU, RBMXL2, DHX35, SPON1, NPTX1, RSKR, IPCEF1, SLC26A9, RIMOC1, KIAA0586, ERLEC1, FYTTD1, SRGAP1, CCDC178, SYT1, FBXO11, TRAK2, MOB1B, FBXL20, TM2D1, POU3F2, MAP4K3, CPAP, ARHGEF26,
BTF3L4, EVI5, CDK13, SENP6, CDC42, PSMC2, TCF7L2, CNOT1, CHMP3, C8orf34, HIPK2, GAR1, SLC6A15, KLHL9, DYNC1LI2, NMD3, SNRPB2, CBFA2T2, APPBP2, SSH2, NBEAL1, SYNDIG1, CDK17, NKTR, RNF103-CHMP3,
OSBPL6, C3orf52, ACTA1, PPIL4, RB1CC1, THBS2, RNGTT, MEAF6, DYNLT5, ACTR3B, ARL3, ITGB8, CTCF, LHFPL1, MIA2, CEP350, MECOM, ZNG1F, ZNG1A, IMPACT, FRS2, LIG3, PIK3C2B, TFAM, FAM81A,
FGF5, MCMBP, GEN1, TCEAL1, MPPE1, CCDC148, ATP11C, MTMR9, HAPLN1, PTCHD1, DPP4, ITGA1, LPCAT1, FANCM, NR6A1, TXN2, DOCK7, CLYBL, KIAA1958, SMAD6, ZNG1B, GDPD1, SCN3A, PRKRA, CGGBP1,
STARD4, SLC25A25, TMEM121, SGTB, GPR137C, ZBTB44, RAB1A, TMTC3, SEPTIN7, ZMAT1, PTPRF, PTPRD, RANBP9, ZBTB20, VGLL4, MEGF10, SEZ6L, HMGB3, DCX, SLC38A9, SREK1, FASN, KLHL42, RARA, MPV17L,
TMCC1, VAPB, STAG1, DNAJA2, GABPA, STRIP2, NANOS1, MTF1, RAB6B, CTSC, RBM22, EPHA5, CDCA4, ZNF654, PCYT1A, MGAT2, PURB, SMCO3, CDK5R1, RHPN2, TDRD6, CRYL1, PEX13, ERMP1, CD164,
SLC26A7, TENT4B, DPP10, RTF1, SF3A1, GNPDA2, CCDC170, ANKS1B, ELAPOR2, THRB, ATP10A, DIS3, NIPBL, TMEM64, ZNHIT6, HTR2A, ASH1L, LRRFIP1, LDLRAD4, TMEM213, ZWILCH, PCDH7, CYLD, MFAP5, EPC2,
ZDHHC5, SLC33A1, NUP58, SERBP1, HSDL2, PRG4, POU2F1, GCA, SEC62, EFNB1, ZNF831, MARK1, KCTD19, THAP12, NEK7, TRIM23, ERLIN2, B3GALT2, OLFM3, CCN2, C17orf58, PKNOX2, PEX3, BAZ2A, HSBP1,
B4GALNT1, BUB3, CTTNBP2NL, ESYT2, SAR1A, ZNF319, SLCO1C1, SGMS2, MCOLN2, CSNK1D, SLCO3A1, NKRF, S1PR1, B4GALT6, MTF2, APAF1, NDFIP1, AGBL2, LARP1B, MID1, OSR2, PABPC4, ST3GAL3, CDC50A, TPD52L3,
TMEM185A, PALM2AKAP2, PEDS1-UBE2V1, UBE2D2, CAV2, AK4, KIF26A, PIK3R1, ADRA1D, TTC33, UBE2V1, RAP2C, OSBPL3, CELF1, TNRC6C, KMT2D, VIT, VBP1, XRN1, EOGT, DNAL1, CDC42BPA, VSIG1, ARMC8, PPP2R2A,
CMIP, DUSP4, TMEM200B, PTPN11, ITSN1, PHF21A, EPB41L4B, ETS1, REEP3, RCC2, MYCL, KDM5B, CPSF4, G6PC1, PJA2, LINC03122, ELAVL1, MOSPD3, LIX1, TLR4, NTM, SAMD4B, NFYB, MOK, LSM8,
CHIC1, TEAD1, PCDH19, MAPK9, KCNT2, USF3, TWF1, JMJD1C, STAG2, SMURF1, TSPOAP1, PPM1H, EXPH5, C3orf38, HNRNPR, ZNF148, GEM, DNAJC18, ZNF706, SLC24A2, IGDCC3, RNF149, SP8, MLF1, DLL4,
MFAP3, KALRN, SZRD1, PTPRR, C21orf91, ARID1B, ARHGAP28, LMNB2, GABRP, PLK4, NR2C2, TLX1, NOL4, DCUN1D2, LIPH, ARHGEF3, GRHL3, NR3C1, PTMA, BCL10, TBC1D8, PPP3CB, RAP1B, GHR, KCNH8,
KCTD8, SNX13, TET1, ANKRD49, HYCC2, YWHAZ, KTN1, KCNJ3, ZNF664, SLC6A1, SNX29, KHDC4, BCLAF1, ADCY9, ERO1A, LRRC4, KLF3, KIAA1549, KCNK10, GTPBP10, PLS1, SLC44A5, RTN4R, CRIPT, TAOK3,
RBM12, AHNAK, TIPE3, CEMIP2, ACADSB, FZD1, GALNT7, BIVM, BCAT1, CR1, WASF3, LMO3, SLC35G1, NCAN, TSPAN2, DENND11, PPP1R17, ESCO2, IQCJ-SCHIP1, SCHIP1, YBX3, SLC22A23, NEDD9, MTREX, NAV3,
CDC42SE2, SLC35E1, PBX1, MFSD6, CRIM1, SFPQ, RASL12, ANGPTL1, POLK, GALNT2, SCAI, SP3, PCGF2, KDM6B, VSTM2B, MTSS2, NECAB1, WIPF1, ARHGAP15, XKR6, USP1, SPRED2, NPHS1, MAN1A2, NEDD4L,
ECHDC1, EML5, SLC6A8, ERBB4, ZSWIM6, CCN1, FCHSD2, AMMECR1, TPCN1, PKIA, BAHCC1, RPGRIP1L, CALCRL, NAP1L1, GPD2, SPAG9, STEAP2, MINK1, SP1, GPT2, ARPP21, KMT2E, RNF168, ACVR1C, OBI1,
SSBP2, CASZ1, BEND2, FOXO1, PURA, TMX3, CILK1, TRA2B, ATG14, RNPS1, C1orf52, ZCCHC8, RBM15, ZRANB2, TRIO, RUNDC1, PBRM1, KAT6A, PDCD6IP, ACSL4, CRTAP, AFF2, DST, CTNNBIP1, SIPA1L3,
OMD, NAP1L2, FBN2, MBTPS2, DICER1, GPR158, FGD6, PTPRG, MYH10, DPY19L1, PAPOLB, PLA1A, ERCC4, FAM120C, FAM229A, PSD3, TOX2, PCMTD1, VHL, ATXN1L, GXYLT1, PSTPIP2, ADM, SIX3, PKNOX1,
STK24, CCER1, CLDN11, TSPAN12, ARL1, RASGEF1A, MTCL2, ZNF397, EN2, SPTSSA, IKZF2, PLP1, ATP1B1, EIF2A, GIGYF2, IDH3A, RHOBTB3, DISP3, FKBP4, FAM149A, ST6GAL2, USH2A, PITX2, SETD7, LGI2,
YY1, TUB, GADL1, MED14, SCN2A, DNMT3B, TRHDE, CSN3, SH3D19, METAP1, PELI2, TMOD3, JAKMIP2, TBC1D15, HDAC3, SECISBP2L, IGDCC4, BMP2, NALF1, TMPRSS11F, ITPR1, LOC100507462, ATRN, DCAF17, HMGA2,
INTS2, RASSF8, RASSF3, RNF44, DCDC1, UST, ARHGEF38, HNRNPU, C18orf63, FIGNL2, CUX1, PDCD10, FZD4, TP53INP1, MMP24, MSI1, FANCD2, SLC35F1, FXR1, ZFPM2, AMMECR1L, CAV1, ARFGEF3, STK32B, TRAM2,
TNKS, NDUFS1, DTHD1, GAPVD1, CXCL14, CNOT2, AIMP1, GPM6B, TMOD2, IGF1, CBX1, MXD1, UQCRB, OPHN1, ARK2C, HOXC4, ZNF24, MGAT4A, DCLK1, DAPK2, CEBPA, BRD3, PHC1, PUM1, FAT4,
TMC7, TMEM248, AKAP13, LMX1B, SLITRK2, INSYN2A, TOMM40, DENND4B, RABL3, TMEM184B, SFMBT1, C1orf21, CXCL1, CXCL3, SNX2, TNRC6B, GGCX, MIER1, UBE2E3, RALGAPB, BTBD7, TRIM9, MAPKAPK2, ARHGAP29, ANK3,
SLC22A7, CXCL2, RIPOR2, BCL11A, DDA1, FHL1, TMED10, MARCHF5, GFRA1, COL4A4, HDX, GSPT1, PAK2, CDS1, CCAR2, CTDSPL, EIF4EBP2, FGF9, CPEB2, TNFRSF25, MAP3K13, AGO4, PPP1R12A, VPS36, TSHZ2,
NIBAN1, PRKN, MOB3B, HNRNPA3, NEGR1, POLR3G, ZBED4, MAFF, HPCAL4, JAGN1, ARID2, ICE1, ZFHX4, CRNKL1, FBXO45, TMEM135, SHOX2, PRP4K, AKAP6, RABEP1, HELZ, SLC26A2, STXBP4, IRAG1, GATA6,
CTDSPL2, FOXP1, FGF14, ATXN3, MAML3, PPP1R14C, NMT2, OSBPL11, FGF7, BDNF, CELF3, PRKCA, HCFC1, CCDC47, NFIB, VCAN, NCOA3, RUNX1T1, TARDBP, DDX52, CCDC85C, PTPRB, MTMR7, RNF144A, ARHGAP26,
QSER1, DBT, DHTKD1, TENM4, B3GALNT1, VEZF1, SEC63, CRKL, PLD1, CNTD1, KPNA4, CKAP2L, TCF4, TET3, RBM3, LCORL, ZNF662, XPNPEP2, GLS, ZEB1, POU3F1, MACC1, CCNYL1, TIMELESS, GOLGA1,
ZRANB1, SH2B3, CSK, ANKRD33B, JCAD, RGS7BP, CELF2, USP24, CDH6, MYCBP, PPM1B, LPCAT2, DLX2, ATRX, ACVR1, TM9SF3, MSL1, PPP4R3A, ZNF805, MBNL1, GPM6A, TAF9B, CLSPN, LHFPL3, MRPL42,
ABHD5, TIMP3, FOXO3, UBE2Q1, FKTN, ZEB2, DNAJC6, MTMR3, TAGLN2, PPM1A, TMLHE, PRRC2B, PPP3CA, ABI2, APPL1, ANKRD13C, SLC30A4, LMO4, BCDIN3D, RBMS3, MAPK1IP1L, EVA1A, WDR36, PGRMC2, SHROOM4,
C18orf54, ZNF236, ATXN7L1, ENAH, RUNX1, PSME3, UBE2QL1, STX12, UBE4A, A1CF, MON2, GABRA4, REPS2, QKI, DCBLD2, ANKRD13A, ATP7A, UBA6, PLAC4, PLCL1, SERINC5, SAMTOR, FBXO32, CALML4, MAP4K4,
EFR3A, GID4, PERP, SLC30A8, SMAP1, RBM18, GARRE1, STRN, C11orf58, SNX9, RAB43, GSE1, TTC28, EXD2, AGPS, SCUBE3, ZKSCAN8, SLC24A4, CACUL1, FBXW2, CXCL9, SPRY4, ADGRG1, CREBZF, TRPC5,
KIAA1210, PAQR3, KCTD3, NUDT11, RAP2B, ABTB3, PRKCE, BTG1, SYPL2, KLHL28, GFPT1, CCSER1, SOX1, SH3PXD2A, CREBRF, AMER1, TMBIM6, NFAT5, LIN54, MMP19, CACNA1C, RIMBP2, KITLG, RAB11A, TLCD4,
ARL8A, PCMTD2, RLIM, YIPF6, RIC8B, EHF, NMNAT2, ZDHHC17, TOR1AIP2, RAB22A, AQP9, RREB1, MSL2, HIC1, LMLN, GPD1L, STXBP1, JADE1, PDE4D, LSAMP, EEA1, PCYT1B, CFAP263, SHPK, DCUN1D5,
CCSER2, KLF12, PDE12, EPHA7, CAMK2D, MCTS1, SV2B, GRK3, ONECUT2, ZNF618, ATF7, SENP1, HAUS3, RUNDC3B, ENPP1, MAF, ASPNAT, GDE1, SCARB2, RAB14, TMEM245, MLH3, NLK, ZNRF1, CASK,
MYO10, GPR26, LACC1, KIAA0232, SRCIN1, EXOC5, FBXW8, SRSF3, ASXL1, KPNA1, EPN2, ISY1-RAB43, SLC15A2, PTPRO, CXorf38, ALG10B, EPB41L1, BCL2L15, ZC3H6, LRATD1, NCAM2, CREB1, GLIS3, DCP1A, ARSJ,
ZMAT3, LIFR, CNP, RIMKLA, SLAIN2, SCN3B, MAST4, SNAP29, EDEM3, STK17B, SOX4, TULP4, ANKH, UHMK1, MBNL3, GJC1, KCTD12, ANGPT1, SYNCRIP, BRWD1, ACVR2B, GNPTAB, JMY, MTX3, GNAI3,
VPS53, CD59, VAPA, C11orf87, MYO6, PPP1CB, SCN1A, SAR1B, SOX11, LRRTM3, SLF2, PDK3, EPG5, NDFIP2, ENDOD1, SHISA6, PRTG, ZNF507, MEGF9, CLVS1, GATAD2B, AKAP19, CALN1, DCP2, ZC3H12C,
DCAF5, TMEM132E-DT, XPR1, LPGAT1, PTGR3, ADIPOQ, MIB1, DLGAP2, BPNT2, TMF1, RNF169, NXPE3, ARHGAP19, DPY19L4, NACC2, IPMK, DDHD1, KLHL3, MCTP2, DSEL, LGALS8, PCGF5, EIF5, ANKRD28, EIF5A2,
SHE, SMC1A, APOOL, SHANK2, CPLX2, ENTPD1, BRWD3, GREM2, BCL11B, RAB27B, FAM199X, RBM33, UBASH3B, TMEM127, ELK4, KIAA0408, SOX6, MTCL3, CERS6, PLEKHH1, PRPF40A, ZBTB47, EMB, NAA50, PHC3,
SLC25A53, PHACTR2, SYT6, CLMN, WNK3, ITGB3, SLC5A3, PDE5A, CD109, CNOT6L, LCOR, KATNAL1, NXPH3, SLC1A2, C2orf72
